# decreased percent water in carcass

Organism: Mus musculus
Source: Mouse Genome Informatics, Mammalian Phenotype annotations of single-gene genotypes

less than the normal total amount of water retained in the body measured post mortem

Genes whose perturbation gives this phenotype (2):
- Ptpn1 (protein tyrosine phosphatase, non-receptor type 1): Ptpn1<tm1Bbk>/Ptpn1<tm1Bbk> PMID:10891488
- Rdh1 (retinol dehydrogenase 1 (all trans)): Rdh1<tm1.1Jln>/Rdh1<tm1.1Jln> PMID:17435174

Identifier: MP:0000683
Synonyms: decreased percentage water in carcass; reduced percent water in carcass
Parent terms: is a abnormal body water content
